Organism: Homo sapiens
Source: miEAA, GO Annotations indirect mature

microRNAs (1):
hsa-miR-1289

microRNA set: P-type potassium:proton transporter activity (GO:0008900)
